Organism: Homo sapiens
Source: Enrichr library ARCHS4 TFs Coexp
Set type: genes whose expression correlates most with the named gene across public RNA-seq samples
Resource: http://amp.pharm.mssm.edu/archs4

Genes (299):
AAMP AC004951.5 AC004985.12 AC007919.18 ADRM1 AEN AHCY AHSA1 AIP AL078584.1 ALDOA ALG3 ANKRD27 AP1M2 AP2S1 APEH APEX2 APOL3 ARF1 ARMC6 ASTE1 ATG3 ATIC AUP1 AURKA
BABAM1 BAK1 BATF2 BCAP31 BRMS1 BST2 BUD13 CARD19 CCDC12 CCDC124 CCT7 CCZ1 CD58 CD74 CDCA4 CDCA5 CENPT CERS2 CFL1 CH507-9B2.3 CHCHD2 CIB1 CIDEB CLDND2 CLIC1
CNBP COMT COPE CPNE1 CSNK2B CTD-2302E22.1 CTNNBL1 CWF19L2 CYC1 DAP3 DAXX DAZAP2 DCAF4 DCAF4L1 DCAF4L2 DDX39A DDX54 DDX56 DEPTOR DNPEP DOK1 DPF2 DPM2 DRAP1 DYNC2I2
E2F1 ECH1 ECHS1 ECSIT EDEM2 EDF1 EGLN2 EIF3D EIF3G EIF4A3 EIF4EBP1 EIF4H EIF6 EMC7 FBLN7 FDX1P1 FRG1JP GALNT6 GBA1 GCAT GET3 GET4 GID8 GLUD2 GNG5
GTF3A GUSB H2AC10P HCCS HERC5 HERC6 HIBADH HLA-DMA HNRNPF HOXC13 HSF1 HSPB1P1 HTR3A IDH3B IFI35 IFRD2 ILF2 JCHAIN KEAP1 KIAA0319 KRT18 KRT19 KRT8 LAGE3 LAS1L
LILRA3 LLGL2 LMAN2 LSM4 LY6E MADCAM1 MCM5 MDH2 METTL13 MIS18A MPG MRPL12 MRPL16 MRPL2 MRPL28 MRPL38 MRPL49 MRPL9 MRPS12 MRPS2 MRPS24 NAA11 NANS NCOA3 NDUFAF6
NDUFV1 NECAP2 NELFCD NHERF1 NHP2 NME2 NOC2LP1 NOL6 NR1H2 NRAS NSUN5 NUBP1 NUBP2 NUDC NXT2 OAZ1 OSER1 PARP12 PCIF1 PDCD6 PFN1 PHB1 PHB1P11 PIGT PLEKHF2
PMS2P3 POLD2 POLE3 POP7 PPIA PPP1CA PPP4C PRELID1 PRMT6 PRR13 PRR14 PSMA7 PSMB10 PSMC2 PSME3 PSMG1 PUF60 RAB1B RAB25 RAB5IF RAB6C RAE1 RALY RELA RHBDF2
RHEB RIPK1 RNF167 RP11-147K6.1 RP11-193E15.4 RP11-270C12.3 RP11-313P13.4 RP11-349G13.1 RP11-408P14.1 RP11-520H14.1 RP11-550C4.4 RP11-760D2.13 RP11-925D8.1 RP3-337H4.6 RP4-583P15.14 RPF2P1 RPL12 RPL12P43 RPL18 RPL36AP26 RPL36AP48 RPL7AP2 RPL8 RPN1 RPN2
RPS20P14 RPS26P54 RPS6KB1 RTF2 SCAMP2 SCAMP3 SCO2 SDHA SDHB SELENOH SF3B4 SGF29 SHKBP1 SIVA1 SLBP SLC25A31 SLC25A5 SLC25A6 SLC35B2 SLC39A1 SLC3A2 SMARCD2 SMCO4 SMIM3 SNRPB
SNRPC SOCS1 SPDYE3 SPINT1 SPINT2 SPTSSA SSH3 STARD10 STOML2 SUMO3 SUPT4H1 SUSD3 SUV39H1 SYNGR2 TACC3 TAF6 TALDO1 TAPBPL THAP7 THEM6 THOC6 TK1 TMBIM6 TMEM109 TMEM123
TMEM147 TMEM150B TMEM179B TMEM265 TMPRSS13 TOE1 TPD52L2 TRAPPC6A TUFM UNG UPK3B UQCRC1 USP18 VAMP8 VDAC2 VGLL1 WDCP WDR45 WDR45B XBP1 XRCC6 YIF1A ZFPL1 ZNF408

Gene set: RNF114 human tf ARCHS4 coexpression
